Kinase: ALPK2 (alpha kinase 2)
Species: Homo sapiens
Database: KEA3, BioGRID 2021 library
Content: binding partners from BioGRID

Interacting proteins (4):
- VIRMA (vir like m6A methyltransferase associated)
- NEK4 (NIMA related kinase 4)
- CSK (C-terminal Src kinase)
- H1-4 (H1.4 linker histone, cluster member)
